reciprocal meiotic recombination
Xenopus tropicalis, Gene Ontology annotations

The cell cycle process in which double strand breaks are formed and repaired through a single or double Holliday junction intermediate. This results in the equal exchange of genetic material between non-sister chromatids in a pair of homologous chromosomes. These reciprocal recombinant products ensure the proper segregation of homologous chromosomes during meiosis I and create genetic diversity.

Identifier: GO:0007131
Synonyms: gene conversion with reciprocal crossover
Parent terms: is a reciprocal homologous recombination; is a meiotic cell cycle process; part of meiosis I
Child terms with annotated genes: meiotic joint molecule formation (1); resolution of meiotic recombination intermediates (14); meiotic DNA double-strand break processing involved in reciprocal meiotic recombination (1); meiotic strand invasion involved in reciprocal meiotic recombination (1); chiasma assembly (2); double-strand break repair involved in meiotic recombination (4)
Aspect: biological process
Evidence codes: IBA biological aspect of ancestor; IEA electronic annotation; ISS sequence or structural similarity

Genes annotated directly (3):
- ccnb1ip1 (cyclin B1 interacting protein 1, E3 ubiquitin protein ligase): acts upstream of or within, IEA | involved in, IBA
- dmc1 (DNA meiotic recombinase 1): acts upstream of or within, IEA | involved in, IBA
- trip13 (thyroid hormone receptor interactor 13): acts upstream of or within, ISS; IEA | involved in, IBA

Genes annotated directly: acts upstream of or within, IEA (5):
hfm1, mnd1, rnf212, rnf212b, syce3

Genes annotated directly: involved in, IBA (11):
msh4, rabggtb, rad54b, c4h1orf146, rad51d, tex11, rad54l, rad51c, rad51, cntd1, spo11

Further genes annotated to more specific terms (22):
- psmc3ip (PSMC3 interacting protein)
- msh5 (mutS homolog 5)
- ankle1 (ankyrin repeat and LEM domain containing 1)
- meiob (meiosis specific with OB domains)
- rmi1 (RecQ mediated genome instability 1)
- top2b (DNA topoisomerase II beta)
- cenpx (centromere protein X)
- six6os1 (six6 opposite strand transcript 1)
- brme1 (break repair meiotic recombinase recruitment factor 1)
- mus81 (MUS81 structure-specific endonuclease subunit)
- slx4 (SLX4 structure-specific endonuclease subunit)
- brip1 (BRCA1 interacting DNA helicase 1)
- fancd2 (FA complementation group D2)
- snrnp200 (small nuclear ribonucleoprotein, U5 200kDa subunit)
- shoc1 (shortage in chiasmata 1)
- eme2 (essential meiotic structure-specific endonuclease subunit 2)
- eme1 (essential meiotic structure-specific endonuclease 1)
- fignl1 (fidgetin-like 1)
- cenps (centromere protein S)
- top2a (DNA topoisomerase II alpha)
- ercc4 (excision repair cross-complementation group 4)
- sycp1 (synaptonemal complex protein 1)
